# GOBP_HEME_B_BIOSYNTHETIC_PROCESS

Organism: Mus musculus
Source: MSigDB 2026.2.Mm, GO biological process

heme B biosynthetic process

Members (10):
- Alad (aminolevulinate, delta-, dehydratase)
- Alas1 (aminolevulinic acid synthase 1)
- Alas2 (aminolevulinic acid synthase 2, erythroid)
- Cpox (coproporphyrinogen oxidase)
- Fech (ferrochelatase)
- Flvcr1 (feline leukemia virus subgroup C cellular receptor 1)
- Hmbs (hydroxymethylbilane synthase)
- Ppox (protoporphyrinogen oxidase)
- Urod (uroporphyrinogen decarboxylase)
- Uros (uroporphyrinogen III synthase)

Exact source: GO:0006785
